lithium
Homo sapiens, Harmonizome dataset Phosphosite Textmining Biological Term Annotations

Set type: biological term
Association: protein-biological term associations by occurrence of biological term in abstracts of publications describing phosphosite on protein
Measurement: association by text-mining

Genes (49):
- AKT1 (AKT serine/threonine kinase 1)
- APP (amyloid beta precursor protein)
- AQP2 (aquaporin 2)
- BAD (BCL2 associated agonist of cell death)
- BCL2 (BCL2 apoptosis regulator)
- CCND1 (cyclin D1)
- CCND3 (cyclin D3)
- CDKN1A (cyclin dependent kinase inhibitor 1A)
- CEBPA (CCAAT enhancer binding protein alpha)
- CREB1 (cAMP responsive element binding protein 1)
- CTNNB1 (catenin beta 1)
- EEF2 (eukaryotic translation elongation factor 2)
- EEF2K (eukaryotic elongation factor 2 kinase)
- EIF2B5 (eukaryotic translation initiation factor 2B subunit epsilon)
- EIF2S1 (eukaryotic translation initiation factor 2 subunit alpha)
- ESR1 (estrogen receptor 1)
- FOXO1 (forkhead box O1)
- GPHN (gephyrin)
- GRIA1 (glutamate ionotropic receptor AMPA type subunit 1)
- GRIN1 (glutamate ionotropic receptor NMDA type subunit 1)
- GRIN2A (glutamate ionotropic receptor NMDA type subunit 2A)
- GRIN2B (glutamate ionotropic receptor NMDA type subunit 2B)
- GSK3A (glycogen synthase kinase 3 alpha)
- GSK3B (glycogen synthase kinase 3 beta)
- IRS1 (insulin receptor substrate 1)
- ISYNA1 (inositol-3-phosphate synthase 1)
- JUN (Jun proto-oncogene, AP-1 transcription factor subunit)
- KLC2 (kinesin light chain 2)
- LMTK1 (lemur tail kinase 1)
- MAP2 (microtubule associated protein 2)
- MAPK1 (mitogen-activated protein kinase 1)
- MAPK14 (mitogen-activated protein kinase 14)
- MAPK3 (mitogen-activated protein kinase 3)
- MAPK8 (mitogen-activated protein kinase 8)
- MAPT (microtubule associated protein tau)
- MARK1 (microtubule affinity regulating kinase 1)
- MARK2 (microtubule affinity regulating kinase 2)
- MEF2A (myocyte enhancer factor 2A)
- MYC (MYC proto-oncogene, bHLH transcription factor)
- NR1D1 (nuclear receptor subfamily 1 group D member 1)
- NTRK2 (neurotrophic receptor tyrosine kinase 2)
- PLA2G4A (phospholipase A2 group IVA)
- PTK2B (protein tyrosine kinase 2 beta)
- RPS6 (ribosomal protein S6)
- RPS6KA1 (ribosomal protein S6 kinase A1)
- SLC12A1 (solute carrier family 12 member 1)
- SNAI1 (snail family transcriptional repressor 1)
- SRC (SRC proto-oncogene, non-receptor tyrosine kinase)
- SYN1 (synapsin I)
